Organism: Homo sapiens
Source: singleCellBase
Tissue: Breast

Markers, PMID 29961579 (8):
CD14, ANPEP, ITGAX, CD68, ITGAM, CD33, FCGR3A, HLA-DR

Markers, PMID 29942092 (7):
- CST3 (cystatin C)
- CSTB (cystatin B)
- FTH1 (ferritin heavy chain 1)
- FTL (ferritin light chain)
- NPC2 (NPC intracellular cholesterol transporter 2)
- PSAP (prosaposin)
- SOD2 (superoxide dismutase 2)

Markers, PMID 32732224 (3):
- PTPRC (protein tyrosine phosphatase receptor type C)
- Ly6C
- ITGAM (integrin subunit alpha M)

Cell type: Monocytes, Breast
Subtypes: Monocyte-derived cells; CD3 Mono
Papers: Single-Cell Map of Diverse Immune Phenotypes in the Breast Tumor Microenvironment | Single-cell profiling of breast cancer T cells reveals a tissue-resident memory subset associated with improved prognosis | Stimulation of Oncogene-Specific Tumor-Infiltrating T Cells through Combined Vaccine and aPD-1 Enable Sustained Antitumor Responses against Established HER2 Breast Cancer
